Phenotype: Difficulty standing
Species: Homo sapiens
Database: Human Phenotype Ontology gene annotations
Identifier: HP:0003698
Synonyms: Difficulty in standing; Standing instability
Parent terms: is a Functional motor deficit

Genes with this phenotype in their diseases (23):
- DYM (dymeclin): Dyggve-Melchior-Clausen disease (ORPHA:239, occasional)
- TBCE (tubulin folding cofactor E): Early-onset progressive encephalopathy-spastic ataxia-distal spinal muscular atrophy syndrome (ORPHA:496756, frequent)
- DYSF (dysferlin): Miyoshi myopathy (ORPHA:45448, frequent)
- SLC34A3 (solute carrier family 34 member 3): hereditary hypophosphatemic rickets with hypercalciuria (OMIM:241530)
- TRMT5 (tRNA methyltransferase 5): combined oxidative phosphorylation defect type 26 (OMIM:616539, 1/2)
- VDR (vitamin D receptor): vitamin D-dependent rickets, type 2A (OMIM:277440)
- CLN8 (CLN8 transmembrane ER and ERGIC protein): Northern epilepsy (ORPHA:1947, frequent)
- CYP27B1 (cytochrome P450 family 27 subfamily B member 1): vitamin D-dependent rickets, type 1A (OMIM:264700)
- ATP2B3 (ATPase plasma membrane Ca2+ transporting 3): X-linked progressive cerebellar ataxia (OMIM:302500)
- KY (kyphoscoliosis peptidase): Kyphoscoliosis-lateral tongue atrophy-hereditary spastic paraplegia syndrome (ORPHA:496689, frequent)
- TFG (trafficking from ER to golgi regulator): Autosomal recessive spastic paraplegia type 57 (ORPHA:431329, obligate); Hereditary motor and sensory neuropathy, Okinawa type (ORPHA:90117, frequent)
- LRP12 (LDL receptor related protein 12): amyotrophic lateral sclerosis type 28 (OMIM:620452, 1/10)
- CYP2R1 (cytochrome P450 family 2 subfamily R member 1): vitamin D hydroxylation-deficient rickets, type 1B (OMIM:600081)
- MYOT (myotilin): Distal myotilinopathy (ORPHA:98911, frequent)
- GRIN2A (glutamate ionotropic receptor NMDA type subunit 2A): Landau-Kleffner syndrome (ORPHA:98818, occasional)
- TUBA4A (tubulin alpha 4a): spastic ataxia 11, autosomal dominant (OMIM:621226, 6/7)
- WARS2 (tryptophanyl tRNA synthetase 2, mitochondrial): WARS2-related combined oxidative phosphorylation defect (ORPHA:572798, occasional)
- GPAA1 (glycosylphosphatidylinositol anchor attachment 1): Neurodevelopmental delay-seizures-ophthalmic anomalies-osteopenia-cerebellar atrophy syndrome (ORPHA:529665, frequent)
- GRM1 (glutamate metabotropic receptor 1): Autosomal recessive congenital cerebellar ataxia due to MGLUR1 deficiency (ORPHA:324262, very frequent)
- SMS (spermine synthase): X-linked intellectual disability, Snyder type (ORPHA:3063, occasional)
- ITPR1 (inositol 1,4,5-trisphosphate receptor type 1): spinocerebellar ataxia type 29 (OMIM:117360, 4/4)
- ABCC8 (ATP binding cassette subfamily C member 8): diabetes mellitus, permanent neonatal 3 (OMIM:618857, 1/1)
- FAR1 (fatty acyl-CoA reductase 1): Fatty acyl-CoA reductase 1 deficiency (ORPHA:438178, occasional)
